Organism: Homo sapiens
Source: Enrichr library Rare Diseases GeneRIF ARCHS4 Predictions
Set type: genes associated with a disease
Resource: https://www.ncbi.nlm.nih.gov/gene/about-generif

Genes (200):
FBLN5 IRS1 CD151 COL12A1 ANKRD52 LOXL2 STC2 TIMP2 EMILIN1 ABL1 TRAM2 NIBAN2 LTBP1 COL4A2 COL5A1 FKBP9 CAV1 COL5A2 VIM TFE3 FBLN2 HEG1 NID1 ARHGEF17 EHD2
NGF FLNA PCDHGB5 ITGB1 LPAR1 C1R PARVA PTK7 EVC LAYN PAMR1 ADGRA2 WNT5A SLC39A7 TAGLN CDC42BPB RAB11FIP5 TRIO IGFBP6 MRGPRF PDLIM7 FRMD6 INHBA LAMB2 RCN1
BCAR1 PTPRK CHPF2 DDR2 CKAP4 CCND1 IGFBP4 ZC3H7B VCL HDLBP GPC1 SYDE1 SH3BP4 FGFR1 FKBP10 KIRREL1 EXT2 CCN1 SPARC CAVIN1 CRIM1 BDKRB2 FBN1 CRTAP LOXL1
COL18A1 SHC1 NACC1 FERMT2 LOX APP VASN NFATC4 CALD1 ACTN1 CD276 LTBP2 CHPF TNFRSF12A SEPTIN10 SEPTIN11 TMEM158 SH3PXD2B TMEM184B POFUT2 CLIC4 PSG5 MYO1C MYL9 SEC61A1
CLMP FSCN1 KANK2 PLOD3 RCN3 COL1A1 SH3PXD2A MXRA8 LRP1 OSMR TWIST2 NT5E CD248 CHST3 MARVELD1 SERPINH1 P3H3 ANTXR1 COL6A2 COL6A1 ZNF469 PRRX1 RHBDF1 RAI14 TEAD2
MFGE8 COL1A2 TNFRSF11B SNX33 CREB3L1 CALU MMP14 SLC12A4 PRRX2 SASH1 EXT1 FZD2 DAG1 WLS SKI CEMIP LAMC1 MAP4 THY1 LMNA ADAMTS7 PXDC1 MPRIP FSTL1 CD81
ARHGAP35 SELENON PCOLCE TNC TPM4 FN1 PXDN CYTH3 AFAP1 ITGB5 GAS6 TEAD1 LAMB1 ADAMTS2 CNOT12 COPZ2 WNT5B RECK FGF2 MYOF ZCCHC24 THBS1 GREM1 PDGFRB PLXNA1
NDST1 ATP2B4 NFE2L1 DKK3 CDH11 MYO1B NID2 SSC5D EFEMP2 LGALS1 VEGFC TTYH3 GPR176 HTRA1 GANAB PLOD1 RRBP1 COL16A1 COL6A3 MRC2 LIMA1 SCARF2 DOCK1 MMP2 C1S

Gene list: Chiari malformation type 1
